GO term: mitochondrial electron transport, ubiquinol to cytochrome c
Species: Homo sapiens
Database: Gene Ontology annotations
Description: The transfer of electrons from ubiquinol to cytochrome c that occurs during oxidative phosphorylation, mediated by the multisubunit enzyme known as complex III.
Identifier: GO:0006122
Parent terms: is a aerobic electron transport chain; part of mitochondrial ATP synthesis coupled electron transport
Aspect: biological process
Evidence codes: IBA biological aspect of ancestor; IEA electronic annotation; IMP mutant phenotype; NAS non-traceable author statement

Genes annotated directly (14):
- CYC1 (cytochrome c1): involved in, NAS PMID:28844695; IBA
- CYCS (cytochrome c, somatic): involved in, IBA
- MT-CYB (mitochondrially encoded cytochrome b): involved in, NAS PMID:28844695; NAS PMID:6100559; IBA
- UQCC3 (ubiquinol-cytochrome c reductase complex assembly factor 3): involved in, IMP PMID:25008109; IBA
- UQCR10 (ubiquinol-cytochrome c reductase, complex III subunit X): involved in, NAS PMID:28844695; NAS PMID:8592474; IEA; IBA
- UQCR11 (ubiquinol-cytochrome c reductase, complex III subunit XI): involved in, NAS PMID:28844695; IEA
- UQCRB (ubiquinol-cytochrome c reductase binding protein): involved in, NAS PMID:28844695; IEA; IBA
- UQCRC1 (ubiquinol-cytochrome c reductase core protein 1): involved in, NAS PMID:28844695
- UQCRC2 (ubiquinol-cytochrome c reductase core protein 2): involved in, NAS PMID:28844695
- UQCRFS1 (ubiquinol-cytochrome c reductase, Rieske iron-sulfur polypeptide 1): involved in, NAS PMID:28844695; IBA
- UQCRFS1P1 (ubiquinol-cytochrome c reductase, Rieske iron-sulfur polypeptide 1 pseudogene 1): involved in, IBA
- UQCRH (ubiquinol-cytochrome c reductase hinge protein): involved in, NAS PMID:28844695; IEA; IBA
- UQCRHL (ubiquinol-cytochrome c reductase hinge protein like): involved in, IEA; IBA
- UQCRQ (ubiquinol-cytochrome c reductase complex III subunit VII): involved in, NAS PMID:28844695; IEA; IBA

Complexes and other annotated entities (1):
- Mitochondrial respiratory chain complex III: involved in, NAS PMID:28844695
